Organism: Mus musculus
Source: Alliance of Genome Resources disease annotations
Evidence codes: IEA electronic annotation

Associated genes (1):
- Eif2b1 (eukaryotic translation initiation factor 2B, subunit alpha): implicated via orthology, IEA based on EIF2B1 (Hsa)

Disease: leukoencephalopathy with vanishing white matter 1
A leukoencephalopathy with vanishing white matter that has material basis in homozygous or compound heterozygous mutation in the EIF2B1 gene on chromosome 12q24.
Identifier: DOID:0070374
Synonyms: EIF2B1-RELATED CONDITION; VWM1
Parent terms: is a leukoencephalopathy with vanishing white matter
